# zymogen activation

Organism: Candida albicans SC5314
Source: Gene Ontology annotations
Aspect: biological process
Evidence codes: IEA electronic annotation

The proteolytic processing of an inactive enzyme to an active form.

Genes annotated directly (1):
- CAALFM_C703860WA (proteinase B): acts upstream of or within, IEA

Identifier: GO:0031638
Synonyms: zymogen activation by proteolytic cleavage
Parent terms: is a protein processing
